Organism: Homo sapiens
Source: Harmonizome dataset COSMIC Cell Line Gene CNV Profiles
Set type: cell line
Association: gene-cell line associations by copy number variation of gene across cell lines
Measurement: copy number variation by microarray

High copy number (2):
KLF5, PIBF1

Low copy number (3):
SPATA31A6, PUDP, CNTNAP3B

Set: LS-513
disease: colorectal carcinoma (Cell Line Ontology, CLO_0007407)
